Gene list: ranbp10
Organism: Homo sapiens
Source: Harmonizome dataset GeneRIF Biological Term Annotations
Set type: biological term
Association: gene-biological term associations from literature-supported statements describing functions of genes
Measurement: association by literature curation
RAN binding protein 10.  (NCBI Entrez Gene Database, 57610)

Genes (8):
RANBP10 PRKCG YPEL5 AR PRKCD RAN RANBP9 DRD1
